NUCLEAR LAMINA
Homo sapiens, Enrichr library COMPARTMENTS Curated 2025

Set type: proteins located in a subcellular compartment
Resource: https://compartments.jensenlab.org/Search

Genes (10):
LMNTD2 CASK HLCS RNF138 LMNB2 SUV39H1 STX1B LMNB1 RNF220 LMNA
